microRNA set: Hypercholesterolemia-induced cardiac pathologies
Species: Rattus norvegicus
Database: miEAA, MNDR precursor

microRNAs (1):
rno-mir-25
